Organism: Homo sapiens
Source: Rat Genome Database disease ontology annotations
Evidence codes: EXP inferred from experiment; IAGP association of genotype and phenotype

Genes annotated directly (1):
- ATP1A3 (ATPase Na+/K+ transporting subunit alpha 3): EXP from CTD; IAGP from OMIM; IAGP from ClinVar PMID:15260953; 9 more

Disease: CAPOS Syndrome
Identifier: DOID:9007693
Synonyms: CAPOS; cerebellar ataxia, areflexia, pes cavus, optic atrophy and sensorineural hearing loss; cerebellar ataxia, areflexia, pes cavus, optic atrophy and sensorinural hearing loss; CEREBELLAR ATAXIA-AREFLEXIA-PES CAVUS-OPTIC ATROPHY-SENSORINEURAL HEARING LOSS SYNDROME
Parent terms: is a cerebellar ataxia; is a sensorineural hearing loss; is a syndrome; is a optic atrophy; is a Congenital Foot Deformities; is a Abnormal Reflexes
